retinoid
Homo sapiens, Harmonizome dataset GeneRIF Biological Term Annotations

Oxygenated derivatives of 3,7-dimethyl-1-(2,6,6-trimethylcyclohex-1-enyl)nona-1,3,5,7-tetraene and derivatives thereof. (Chemical Entities of Biological Interest Ontology, CHEBI_26537)

Set type: biological term
Association: gene-biological term associations from literature-supported statements describing functions of genes
Measurement: association by literature curation

Genes (92):
- BACH2 (BACH transcriptional regulator 2)
- POU1F1 (POU class 1 homeobox 1)
- ALB (albumin)
- LRAT (lecithin retinol acyltransferase)
- KLF5 (KLF transcription factor 5)
- CCAR1 (cell division cycle and apoptosis regulator 1)
- RORC (RAR related orphan receptor C)
- NDUFA13 (NADH:ubiquinone oxidoreductase subunit A13)
- HDAC4 (histone deacetylase 4)
- CYP26A1 (cytochrome P450 family 26 subfamily A member 1)
- STRA6 (signaling receptor and transporter of retinol STRA6)
- THRA (thyroid hormone receptor alpha)
- NCOR1 (nuclear receptor corepressor 1)
- PLD1 (phospholipase D1)
- IFNG (interferon gamma)
- SPHK1 (sphingosine kinase 1)
- AKR1B10 (aldo-keto reductase family 1 member B10)
- SLC27A1 (solute carrier family 27 member 1)
- LTBR (lymphotoxin beta receptor)
- VDR (vitamin D receptor)
- SCARB1 (scavenger receptor class B member 1)
- RXRG (retinoid X receptor gamma)
- CYP24A1 (cytochrome P450 family 24 subfamily A member 1)
- ESR1 (estrogen receptor 1)
- RLBP1 (retinaldehyde binding protein 1)
- UBA7 (ubiquitin like modifier activating enzyme 7)
- ADAM10 (ADAM metallopeptidase domain 10)
- PRKCQ (protein kinase C theta)
- NCOR2 (nuclear receptor corepressor 2)
- AFP (alpha fetoprotein)
- ALDH2 (aldehyde dehydrogenase 2 family member)
- RXRB (retinoid X receptor beta)
- ENG (endoglin)
- CYP26B1 (cytochrome P450 family 26 subfamily B member 1)
- PML (PML nuclear body scaffold)
- PPARG (peroxisome proliferator activated receptor gamma)
- NR3C1 (nuclear receptor subfamily 3 group C member 1)
- PLIN2 (perilipin 2)
- RPE65 (retinoid isomerohydrolase RPE65)
- RARA (retinoic acid receptor alpha)
- VEGFA (vascular endothelial growth factor A)
- TTR (transthyretin)
- CRABP2 (cellular retinoic acid binding protein 2)
- CYP2R1 (cytochrome P450 family 2 subfamily R member 1)
- NCOA1 (nuclear receptor coactivator 1)
- PPARA (peroxisome proliferator activated receptor alpha)
- ETV6 (ETS variant transcription factor 6)
- HSPA9 (heat shock protein family A (Hsp70) member 9)
- CYP4F11 (cytochrome P450 family 4 subfamily F member 11)
- CXCL16 (C-X-C motif chemokine ligand 16)
- IL4 (interleukin 4)
- KLF4 (KLF transcription factor 4)
- TGM1 (transglutaminase 1)
- MAP2K1 (mitogen-activated protein kinase kinase 1)
- TGFB1 (transforming growth factor beta 1)
- BPIFA1 (BPI fold containing family A member 1)
- CTNNB1 (catenin beta 1)
- RDH8 (retinol dehydrogenase 8)
- NIPAL4 (NIPA like domain containing 4)
- LIMK1 (LIM domain kinase 1)
- TP53 (tumor protein p53)
- GADD45A (growth arrest and DNA damage inducible alpha)
- EP300 (EP300 lysine acetyltransferase)
- RARG (retinoic acid receptor gamma)
- SP1 (Sp1 transcription factor)
- NCOA6 (nuclear receptor coactivator 6)
- EGFR (epidermal growth factor receptor)
- RXRA (retinoid X receptor alpha)
- NCOA2 (nuclear receptor coactivator 2)
- STAT3 (signal transducer and activator of transcription 3)
- ABCB1 (ATP binding cassette subfamily B member 1)
- ALDH1A2 (aldehyde dehydrogenase 1 family member A2)
- MIR34A (microRNA 34a)
- PRKCA (protein kinase C alpha)
- RARB (retinoic acid receptor beta)
- NKX3-1 (NK3 homeobox 1)
- HNF4A (hepatocyte nuclear factor 4 alpha)
- NR1H3 (nuclear receptor subfamily 1 group H member 3)
- NR4A1 (nuclear receptor subfamily 4 group A member 1)
- MED1 (mediator complex subunit 1)
- NRIP1 (nuclear receptor interacting protein 1)
- CDKN1A (cyclin dependent kinase inhibitor 1A)
- KLK10 (kallikrein related peptidase 10)
- CFL1 (cofilin 1)
- TRIM16 (tripartite motif containing 16)
- NR1H2 (nuclear receptor subfamily 1 group H member 2)
- INHBA (inhibin subunit beta A)
- CRABP1 (cellular retinoic acid binding protein 1)
- TSLP (thymic stromal lymphopoietin)
- RBP1 (retinol binding protein 1)
- NPPA (natriuretic peptide A)
- ESR2 (estrogen receptor 2)
